Organism: Homo sapiens
Source: miEAA, GO Annotations indirect mature

microRNAs (131):
- hsa-miR-4735-5p
- hsa-miR-7154-5p
- hsa-miR-514b-5p
- hsa-miR-3662
- hsa-miR-3134
- hsa-miR-1272
- hsa-miR-4693-5p
- hsa-miR-3611
- hsa-miR-1265
- hsa-miR-4690-3p
- hsa-miR-513b-5p
- hsa-miR-124-3p
- hsa-miR-373-5p
- hsa-miR-302f
- hsa-miR-624-3p
- hsa-miR-4302
- hsa-miR-6833-5p
- hsa-miR-4752
- hsa-miR-372-5p
- hsa-miR-5191
- hsa-miR-7-5p
- hsa-miR-211-3p
- hsa-miR-3916
- hsa-miR-4657
- hsa-miR-16-2-3p
- hsa-miR-6771-3p
- hsa-miR-340-5p
- hsa-miR-513c-5p
- hsa-miR-5000-3p
- hsa-miR-670-3p
- hsa-miR-4764-5p
- hsa-miR-4713-3p
- hsa-miR-6888-5p
- hsa-miR-206
- hsa-miR-3617-5p
- hsa-miR-6516-3p
- hsa-miR-491-3p
- hsa-miR-644a
- hsa-miR-5703
- hsa-miR-506-5p
- hsa-miR-4441
- hsa-miR-7852-3p
- hsa-miR-3682-5p
- hsa-miR-4476
- hsa-miR-641
- hsa-miR-613
- hsa-miR-2681-3p
- hsa-miR-490-5p
- hsa-miR-190a-3p
- hsa-miR-6809-5p
- hsa-miR-4643
- hsa-miR-4433b-5p
- hsa-miR-769-3p
- hsa-miR-1277-5p
- hsa-miR-3622b-5p
- hsa-miR-4531
- hsa-miR-4678
- hsa-miR-3125
- hsa-miR-143-5p
- hsa-miR-7849-3p
- hsa-miR-6754-5p
- hsa-miR-26b-5p
- hsa-miR-371a-5p
- hsa-miR-195-3p
- hsa-miR-4270
- hsa-miR-8082
- hsa-miR-6077
- hsa-miR-6787-3p
- hsa-miR-331-5p
- hsa-miR-4436a
- hsa-miR-3159
- hsa-miR-5681b
- hsa-miR-450b-3p
- hsa-miR-3135b
- hsa-miR-493-5p
- hsa-miR-371b-5p
- hsa-miR-8083
- hsa-miR-539-5p
- hsa-miR-4646-3p
- hsa-miR-892a
- hsa-miR-6509-5p
- hsa-miR-1253
- hsa-miR-4289
- hsa-miR-875-3p
- hsa-miR-4266
- hsa-miR-6861-5p
- hsa-miR-4534
- hsa-miR-1206
- hsa-miR-616-5p
- hsa-miR-3668
- hsa-miR-3121-5p
- hsa-miR-3944-5p
- hsa-miR-638
- hsa-miR-339-5p
- hsa-miR-3688-5p
- hsa-miR-4318
- hsa-miR-6818-3p
- hsa-miR-4434
- hsa-miR-7847-3p
- hsa-miR-3977
- hsa-miR-186-3p
- hsa-miR-135b-3p
- hsa-miR-7845-5p
- hsa-miR-4529-5p
- hsa-miR-6757-5p
- hsa-miR-653-3p
- hsa-miR-891a-3p
- hsa-miR-3674
- hsa-miR-3163
- hsa-miR-5011-5p
- hsa-miR-1-3p
- hsa-miR-5580-3p
- hsa-miR-885-5p
- hsa-miR-7156-3p
- hsa-miR-1252-5p
- hsa-miR-410-3p
- hsa-miR-4491
- hsa-miR-3914
- hsa-miR-3190-3p
- hsa-miR-96-3p
- hsa-miR-1287-5p
- hsa-miR-382-3p
- hsa-miR-548as-3p
- hsa-miR-8060
- hsa-miR-6859-5p
- hsa-miR-5685
- hsa-miR-6876-5p
- hsa-miR-6847-3p
- hsa-miR-3187-3p
- hsa-miR-4516
- hsa-miR-4802-3p

microRNA set: phenol-containing compound metabolic process (GO:0018958)
